Organism: Drosophila melanogaster
Source: FlyEnrichr library GO Biological Process GeneRIF Predicted zscore
Set type: genes predicted for the term from their co-expression with genes already linked to it

Genes (87):
- 18w (18 wheeler)
- ab (abrupt)
- alpha-Spec (alpha Spectrin)
- Antp (Antennapedia)
- B-H1 (BarH1)
- beta-Spec (beta Spectrin)
- bowl (brother of odd with entrails limited)
- ci (cubitus interruptus)
- Cip4 (Cdc42-interacting protein 4)
- Cirl (Calcium-independent receptor for alpha-latrotoxin)
- CrebA (Cyclic-AMP response element binding protein A)
- dally (division abnormally delayed)
- Dg (Dystroglycan)
- drl (derailed)
- ec (echinus)
- EcR (Ecdysone receptor)
- ed (echinoid)
- emc (extra macrochaetae)
- en (engrailed)
- fj (four-jointed)
- fra (frazzled)
- ft (fat)
- fz2 (frizzled 2)
- gbb (glass bottom boat)
- Gli (Gliotactin)
- grh (grainy head)
- grn (grain)
- hbs (hibris)
- hid (head involution defective)
- how (held out wings)
- hth (homothorax)
- Inx2 (Innexin 2)
- jing (jing)
- Kdm2 (Lysine demethylase 2)
- kkv (krotzkopf verkehrt)
- klar (klarsicht)
- knk (knickkopf)
- kug (kugelei)
- kuz (kuzbanian)
- LanB2 (Laminin B2)
- Lrt (Leucine-rich tendon-specific protein)
- Magi (magi)
- mbc (myoblast city)
- mew (multiple edematous wings)
- mirr (mirror)
- mth (methuselah)
- mys (myospheroid)
- N (Notch)
- nkd (naked cuticle)
- noc (no ocelli)
- Nrg (Neuroglian)
- Nrx-IV (Neurexin IV)
- ogre (optic ganglion reduced)
- pk (prickle)
- PlexB (Plexin B)
- pon (partner of numb)
- Psi (P-element somatic inhibitor)
- ptc (patched)
- Ptp10D (Protein tyrosine phosphatase 10D)
- robo1 (roundabout 1)
- robo2 (roundabout 2)
- rols (rolling pebbles)
- rst (roughest)
- sano (serrano)
- sas (stranded at second)
- sd (scalloped)
- Ser (Serrate)
- shg (shotgun)
- sinu (sinuous)
- Snoo (Sno oncogene)
- Src42A (Src oncogene at 42A)
- tara (taranis)
- TBPH (TAR DNA-binding protein-43 homolog)
- Ten-m (Tenascin major)
- Toll-7 (Toll-7)
- Tollo (tollo)
- Traf4 (TNF-receptor-associated factor 4)
- trn (tartan)
- ttk (tramtrack)
- uif (uninflatable)
- unc-5 (unc-5)
- vari (varicose)
- wg (wingless)
- wnd (wallenda)
- Wnt5 (Wnt oncogene analog 5)
- zfh2 (Zn finger homeodomain 2)
- zip (zipper)

Gene set: embryonic heart tube morphogenesis (GO:0003143)
